# single-stranded DNA 3'-5' DNA exonuclease activity

Organism: Drosophila melanogaster
Source: Gene Ontology annotations
Aspect: molecular function
Evidence codes: IBA biological aspect of ancestor; IDA direct assay

Catalysis of the sequential cleavage of mononucleotides from a free 3' terminus of a single-stranded DNA molecule.

Genes annotated directly (3):
- Gen (XPG-like endonuclease): enables, IDA PMID:15576351
- Snp (Snipper): enables, IDA PMID:17135487
- WRNexo (WRN exonuclease): enables, IDA PMID:22562358; IBA

Genes annotated directly: enables, IBA (5):
- Exd2 (Exonuclease 3'-5' domain-containing 2)
- hdm (hold'em)
- Nbr (Nibbler)
- PolE1 (DNA polymerase epsilon subunit 1)
- PolG1 (DNA polymerase gamma subunit 1)

Identifier: GO:0008310
Synonyms: single-stranded DNA 3'-5' exodeoxyribonuclease activity
Parent terms: is a 3'-5'-DNA exonuclease activity; is a single-stranded DNA exodeoxyribonuclease activity
